Organism: Mus musculus
Source: Gene Ontology annotations
Aspect: biological process
Evidence codes: IMP mutant phenotype

Genes annotated directly (4):
- Chrna7 (cholinergic receptor, nicotinic, alpha polypeptide 7): acts upstream of or within, IMP PMID:16772172
- Chrnb2 (cholinergic receptor nicotinic beta 2 subunit): acts upstream of or within, IMP PMID:16772172
- Cntnap4 (contactin associated protein-like 4): involved in, IMP PMID:24870235
- Pnkd (paroxysmal nonkinesiogenic dyskinesia): acts upstream of or within, IMP (regulates synaptic transmission, dopaminergic) PMID:22214848

Further genes annotated to more specific terms (7):
Arrb2, Flot1, Kcnq4, Pink1, Pmch, Ptgs2, Slc6a4

GO term: regulation of synaptic transmission, dopaminergic
Any process that modulates the frequency, rate or extent of dopaminergic synaptic transmission, the process of communication from a neuron to another neuron across a synapse using the neurotransmitter dopamine.
Identifier: GO:0032225
Parent terms: is a modulation of chemical synaptic transmission
Regulates: regulates synaptic transmission, dopaminergic
Child terms with annotated genes: positive regulation of synaptic transmission, dopaminergic (4); negative regulation of synaptic transmission, dopaminergic (4)
